# GO0042220 response to cocaine

Organism: Mus musculus
Source: miEAA, miRWalk GO mature

microRNAs (12):
- mmu-miR-324-3p
- mmu-miR-17-5p
- mmu-miR-301b-3p
- mmu-miR-19b-3p
- mmu-miR-2861
- mmu-let-7d-5p
- mmu-miR-24-3p
- mmu-miR-30e-5p
- mmu-miR-9-5p
- mmu-miR-7b-5p
- mmu-let-7b-5p
- mmu-miR-124-3p
